# proteasome regulatory particle binding

Organism: Gallus gallus
Source: Gene Ontology annotations
Aspect: molecular function
Evidence codes: IEA electronic annotation

Binding to a proteasome regulatory particle.

Genes annotated directly (1):
- UBLCP1 (ubiquitin like domain containing CTD phosphatase 1): enables, IEA

Identifier: GO:1904855
Synonyms: PA700-dependent proteasome activator binding
Parent terms: is a protein-containing complex binding
